Organism: Homo sapiens
Source: GeneSigDB
Tissue: Breast
Study organism: Human
Platform: Agilent_HumanGenome
Source paper: PMID 19584277, Table31

Genes (10):
- CCND3 (cyclin D3)
- COL6A1 (collagen type VI alpha 1 chain)
- FBN1 (fibrillin 1)
- FN1 (fibronectin 1)
- IL18 (interleukin 18)
- IL7 (interleukin 7)
- KRT7 (keratin 7)
- MMP2 (matrix metallopeptidase 2)
- MUC1 (mucin 1, cell surface associated)
- RB1 (RB transcriptional corepressor 1)

Signature: Breast_Marella09_11genes_GeneCodingProtein
Table 3. Selected up-regulated genes in MCF10CA1a coding for functionally relevant proteins
